Organism: Sus scrofa
Source: Gene Ontology annotations
Aspect: cellular component
Evidence codes: IEA electronic annotation

Genes annotated directly (3):
- CSF2 (colony stimulating factor 2): part of, IEA
- CSF2RB (colony stimulating factor 2 receptor subunit beta): part of, IEA
- JAK2 (Janus kinase 2): part of, IEA

GO term: granulocyte macrophage colony-stimulating factor receptor complex
The heterodimeric receptor for granulocyte macrophage colony-stimulating factor.
Identifier: GO:0030526
Synonyms: GM-CSF receptor complex; granulocyte macrophage colony stimulating factor receptor complex
Parent terms: is a plasma membrane signaling receptor complex
